Set: NCIH526
Species: Homo sapiens
Database: Harmonizome dataset CCLE Cell Line Gene CNV Profiles
Description: Human small cell lung cancer cell line; established from a 55 years old caucasian male. (BRENDA Tissue and Enzyme Source Ontology, BTO_0005366)
Set type: cell line
Association: gene-cell line associations by copy number variation of gene across cell lines
Measurement: copy number variation by microarray

High copy number (1172):
EMB, AHI1, RAD54L, LRRC41, UQCRH, PAK1IP1, FABP3, NKAIN1, RNASEL, ZNF648, DHX9, RGSL1, LOC284648, RGS16, LINC00272, GLUL, RGS8, NPL, TEDDM1, FAM163A, TOR1AIP2, TOR1AIP1, CEP350, STX6, LINC01699,
NPHS2, MR1, IER5, KIAA1614, TDRD5, CACNA1E, FLJ23867, LHX4-AS1, QSOX1, LHX4, TOR3A, FAM20B, ANGPTL1, RALGPS2, ZCCHC17, SNRNP40, REXO2, RBM7, CACNG8, CACNG6, CACNG7, MIR935, PRKCG, SDC3, RASAL2-AS1,
LOC730102, EDEM3, C1orf21, IGSF9B, MIR4697, MIR3121, XPR1, ACBD6, SNORD103C, SNORD103B, SNORD103A, ABL2, NXPE4, NXPE1, MIR100, MIRLET7A2, LOC100128239, THYN1, ACAD8, JAM3, NCAPD3, B3GAT1, B3GAT1-DT, SEC16B, BLID,
MIR125B1, MIR100HG, SORL1, SPATA19, NXPE2, VPS26B, SNX19, SENCR, FLI1, KCNJ1, KCNJ5-AS1, NFRKB, APLP2, TMEM45B, KCNJ5, ADAMTS15, ADAMTS8, TP53AIP1, ARHGAP32, ZBTB44, ST14, PRDM10-DT, GLB1L3, NNMT, C11orf71,
ODR4, TPR, PRG4, OCLM, PDC, MYB, PAPPA2, BRINP2, RASAL2, GLIDR, HYLS1, PUS3, DDX25, PATE4, STT3A, ACRV1, PATE1, PATE2, CHEK1, EI24, PATE3, FEZ1, CDON, PUM1, KIRREL3-AS2,
SC5D, TBCEL, IVNS1ABP, GS1-279B7.1, RNF2, HMCN1, NIBAN1, HTR3A, ZBTB16, OR7E12P, ZNF195, BARX2, ARNT, OR8D4, OR6X1, OR4D5, OR6T1, OR6M1, TMEM225, OR10S1, OR10G7, OR8B2, OR8B3, OR10G4, OR10G9,
OR10G8, OR8D2, OR8B8, OR8B4, OR8G5, OR8G1, VWA5A, OR8D1, FYRD1, PANX3, SPA17, SIAE, OR8B12, OR8A1, PRDM10, LINC00900, ESAM, NRGN, VSIG2, MSANTD2, THY1, C1QTNF5, RNF26, MFRP, USP2-AS1,
USP2, MCAM, MIR488, NECTIN1, COP1, MIR3167, KIRREL3-AS3, APOA5, RPUSD4, TMPRSS13, TMEM218, HEPN1, HEPACAM, ROBO3, ROBO4, GSEC, FXYD6, FXYD2, FXYD6-FXYD2, SIRAL1, SRPRA, FOXRED1, TIRAP, DCPS, CCDC15,
BACE1-AS, APOA4, BACE1, SIK3-IT1, APOC3, APOA1, CEP164, SWT1, RNF214, PCSK7, TAGLN, LOC100652768, SIDT2, OR8G2P, HTR3B, BAP1, TECTA, TRMT1L, TSSC2, TMPRSS5, CLDN25, ZW10, USP28, NBAS, NLRX1,
ABCG4, NHERF4, DRC12, VPS11, HMBS, H2AX, C2CD2L, HINFP, DPAGT1, ASTN1, HYOU1, SLC37A4, CBL, MIR4492, UPK2, CXCR5, MIR3656, TRAPPC4, RPS25, BCL9L, RPL23AP64, TRIM29, DNAH1, PHF7, NISCH,
SEMA3G, TNNC1, BUD13, ZPR1, ST3GAL4, PKNOX2, TEX12, IL18, BCO2, PLET1, SDHD, TIMM8B, PTS, FDXACB1, CFAP68, CADM1, MIR4493, BSX, LOC341056, HSPA8, CLMP, GRAMD1B, DSCAML1, RPL23AP7, MPZL3,
MPZL2, SCN2B, JAML, CD3E, CD3D, UBE4A, CD3G, ATP5MG, SCN4B, PBRM1, DDX1, SNORA74A, SNHG4, TREH, PHLDB1, DDX6, GRIK4, IFT46, ARCN1, SLC37A2, TTC12, ANKK1, NCAM1-AS1, PLEKHA7, MIR4301,
DRD2, PIH1D2, NKAPD1, CRYAB, DLAT, C11orf52, DIXDC1, HSPB2-C11orf52, HSPB2, JHY, UBASH3B, FGF7P3, LOC100131626, STAB1, HPDL, MUTYH, TOE1, MMACHC, PRDX1, CCDC163, NASP, RPS15AP10, CCDC17, TMEM69, GPBP1L1,
NT5DC2, UQCC5, UROD, HECTD3, ZSWIM5, ZNF202, KBTBD3, AASDHPPT, SCN3B, POU2AF2, TLCD5, POU2F3, LOC649133, IRS2, PAFAH1B2, TMPRSS4, IL10RA, KIRREL3, NCAM1, ALG9, PPP2R1B, CRTAM, CENATAC, FOXR1, TTC36,
TMEM25, FDX1, ARHGEF12, MATR3, PAIP2, KLHL27, LINC01144, AKR1A1, TESK2, TMEM53, MIR5584, EIF2B3, SIK3, KIF2C, SNORD46, SNORD55, BEST4, SNORD38B, SNORD38A, RPS8, DYNLT4, BTBD19, PLK3, PTCH2, MSANTD4,
MIR34C, MIR34B, LOC100132078, BTG4, POU2AF1, MIR4491, ACAT1, LAYN, HOATZ, CUL5, TSPAN1, LURAP1, POMGNT1, SOAT1, OAF, SIL1, ETS1, LOC643923, SMIM35, DNAJC18, MZB1, SLC23A1, PROB1, SPATA24, ARMH1,
SIK2, RAB39A, CASP4, RABAC1, ATP1A3, LYPD4, DMRTC2, ARHGEF1, RPS19, CD79A, ELMOD1, SLN, POGLUT3, ARHGAP20, RNF220, CARD18, NPAT, GRIA4, DMAP1, KLF17, ERI3, KMT2A, LOC653513, PFN1P2, CASP1,
CARD16, AXDND1, PARP8, ALKBH8, GLB1L2, CASP12, EXPH5, DDX10, TEX35, MIR4424, C1orf220, C11orf87, ZC3H12C, RDX, ATM, CSF3R, BRINP3, CCDC24, B4GALT2, DPH2, ATP6V0B, IPO13, ARTN, CASP5, CARD17P,
PTGS2, PLA2G4A, POU2AF3, COLCA1, TRAPPC3, MAP7D1, CLVS1, SHCBP1L, TEKT2, COL8A2, ADPRS, MAST2, STK40, C11orf65, LSM10, GUCY1A2, MRPS15, SLC6A9, OPCML, PPCS, LAMC2, SLC35F2, LAMC1, C1orf210, MIR4255,
EVA1B, MNMIP1, AGO3, HGC6.3, FRMD1, AFDN, OSCP1, MED8, HYI, SZT2, PTPRF, THRAP3, BNC2, ZMYND12, PPIH, CCDC30, YBX1, MIR5581, LOC100129924, ZNF691, C1orf50, P3H1, CLDN19, SVBP, ERMAP,
MEAF6, SLC2A1-DT, ZC3H12A, LITATS1, TMEM125, KDM4A-AS1, KDM4A, KIF25, CCDC171, GRIK3, EMP2, SMG7, SMG7-AS1, NCF2, APOBEC4, ARPC5, LOC643733, TSEN15, COLGALT2, ATF7IP2, RIMKLA, CDC20, ELOVL1, SLC2A1, EBNA1BP2,
CFAP144, CFAP57, NMNAT2, RSPO1, ST3GAL3, TEKT5, DDI1, MTF1, YRDC, C1orf122, MANEAL, LINC01343, RCSD1, MPZL1, MPC2, EPHA10, FOXJ3, GUCA2A, GUCA2B, DNALI1, SNIP1, MPL, TIE1, GNL2, AIRIM,
CDCA8, NUBP1, TVP23A, STYXL2, GPA33, MAEL, POGK, TADA1, FMO9P, ILDR2, GPR161, TIPRL, SFT2D2, MIR3659, TEFM, INPP5B, DCAF6, LOC729737, RGL1, OR6K6, OR6N1, OR6K2, OR6K3, OR10Z1, OR6N2,
MNDA, SPTA1, MIR4693, KIAA0040, DEXI, CIITA, EDN2, LINC01193, CREG1, POU2F1, CD247, MIR557, LOC100505918, XCL2, XCL1, TBX19, ANKRD36BP1, GPR52, FHL3, UTP11, POU3F1, SF3A3, ADCY10, DPRXP4, ADAP2,
ATP1B1, MIR4733, RNF135, HIVEP3, SH3GL1P2, OR6Y1, OR10X1, OR6P1, RC3H1, PDGFD, MRPS14, CACYBP, TNN, NBPF15, NBPF14, CLEC16A, SCARNA3, MIR193A, MIR4725, MIR365B, CCDC181, BLZF1, SLC19A2, MYCN, MYCNOS,
OR10K2, OR10T2, OR10R2, OR10K1, CD1B, CD1E, ELAVL2, TBC1D29P, METTL18, SCYL3, SERPINC1, UTP6, LRRC37BP1, MIR3658, ETV3, CYCSP52, ETV3L, MIR765, LRRC71, ARHGEF11, TMCO1, HSD17B7, CCDC190, MIR4724, SH2D2A,
INSRR, NTRK1, SNORD47, SNORD44, SNORD81, SNORD80, ZBTB37, GAS5, SNORD77, SNORD74, SNORD75, SNORD78, SNORD79, SNORD76, GAS5-AS1, PEAR1, TNFSF4, TNFSF18, LOC100506023, METTL13, FIRRM, DPT, BLM, NTMT2, MIR3119-1,
MIR3119-2, MIR214, DNM3OS, MIR3120, MIR199A2, SUZ12P1, SUCO, F5, SELP, SELL, LINC00626, CD1C, CD1A, CD5L, COPRS, CORO6, LOC646268, ATAD5, LAMP5, DAGLB, NF1P2, MGST3, FAM78B, MIR921, LOC440700,
ALDH9A1, FCRL1, RGS4, DDR2, VAMP4, MYOC, LOC100505795, RAB11FIP4, OMG, EVI2B, CRABP2, MRPL24, METTL25B, ISG20L2, HDGF, PRCC, CENPL, PRDX6, SLC9C2, LILRP2, FASLG, FCRL2, LINC01142, GORAB, PIGC,
C1orf105, MYCBP, RRAGC, SELE, CRLF3, CD1D, MIR1295A, MIR1295B, FMO3, FMO6P, TP53I13, GIT1, ABHD15, ANKRD13B, KIRREL1, FCRL5, CRTC3, RXRG, LMX1A, LRRC52, TTC24, NAXE, GPATCH4, HAPLN2, NUF2,
FCRL4, IQGAP3, PRRX1, EVI2A, TSACC, PMF1, BGLAP, PMF1-BGLAP, PAQR6, CCT3, VHLL, SMG5, GLMP, TMEM79, DARS2, KLHL20, MIR5087, LILRB1, LILRB4, LOC730159, SEC22B, MIR30C1, MIR30E, NBPF10, PYHIN1,
KIFAP3, LCE5A, CRCT1, LCE3E, TOP1P1, GJA9-MYCBP, GJA9, LCE3D, FMO2, MROH9, PAK5, FCRL3, NFYC-AS1, TNR, FMO1, MIR423, MIR3184, NME7, MEF2D, CRNN, LOC400794, CPD, DDAH1, NES, BCAN,
FMO4, UCK2, CRYBG1, NSRP1, GJA8, GJA5, PRRC2C, MIR9-1HG, MIR9-1, RIMS3, RHBG, ANKRD45, LILRA1, POU5F1P4, SLFNL1, CTPS1, SLFNL1-AS1, SCMH1, TMEM167B, SLC25A44, SEMA4A, OR10J3, AIM2, FCER1A, CADM3-AS1,
IFI16, ACKR1, CADM3, SCARNA4, TRPC6, SNORA80E, KHDC4, MACF1, NDUFS5, AKIRIN1, OR10J1, CRP, APCS, OSCAR, MIR3920, EFCAB5, TMIGD1, MIR556, SPATA46, GPHRB, FLG, FLG2, UAP1, FCRL6, DUSP23,
CFAP45, VSIG8, SNHG28, SLAMF8, HJV, MIR555, RAB25, LAMTOR2, LILRA2, MEX3A, KIR3DX1, RIT1, SYT11, MMP13, RXFP4, RHBDL2, OR10J5, NDUFA3, SSR2, LAIR2, PDZK1, NFYC, DUSP12, LILRA3, SSH2,
POLR3C, RBM8A, NUDT17, GNRHR2, ANGPTL5, TXNIP, MIR4654, C1orf226, UHMK1, PDIA3P1, CHD1L, SH2D1B, ACP6, BCL9, UBQLN4, CITED4, KCNQ4, LINC01133, KCNJ10, PIGM, TAGLN2, IGSF9, IGSF8, KCNJ9, ATP1A2,
SLAMF9, MSTO1, KLK5, KLK6, KLK7, KLK4, SLC6A4, BLMH, HNRNPA1P10, TMC4, CNOT3, LENG1, BIRC8, FAM90A27P, PEA15, DCAF8, MBOAT7, CASQ1, LMNA, SCARNA2, RUSC1-AS1, RUSC1, DYNC2H1, CFAP276, ZNF684,
CLK2, ENTREP3, SCAMP3, MIR4523, ZNF320, PKLR, FDPS, HCN3, TFPT, ARHGEF2, PRPF31, MMP3, MMP12, CRYBA1, MMP1, MMP10, WTAPP1, GPHRA, CD160, SLAMF6, ANKRD35, PIAS3, PEX11B, FCRLB, CFAP126,
LIX1L, POLR3GL, ANKRD34A, TSEN34, DCUN1D5, LINC00624, RPTN, TCHHL1, S100A11, TCHH, PRKAB2, FMO5, HRNR, ZNF160, GON4L, ASH1L-AS1, KLK8, KLK9, KLK12, KLK10, KLK11, CTU1, KLK3, KLKP1, CDC42EP5,
LENG9, LENG8, KLK2, H3C13, FCGR1A, VN1R4, VN1R2, ZNF845, PEX19, NHLH1, ZNF765, ZNF677, ZNF525, DNM3, LILRB5, ZNF816, NUFIP2, LAIR1, LILRA4, MMP8, LY9, OLFML2B, FCRLA, ITGA10, B4GALT3,
UFC1, USP21, PPOX, ADAMTS4, NIT1, KLHDC9, PFDN2, DEDD, SDHC, MPZ, NOS1AP, SIGLEC17P, H2BC20P, CEP126, NF1, S100A10, SIGLEC7, LOC728989, MTMR11, SF3B4, EXO5, ZNF415, ZNF347, CD33, SIGLECL1,
THEM5, THEM4, TAOK1, LINGO4, TDRKH, C2CD4D, LOC100132111, RIIAD1, OAZ3, MRPL9, RORC, SLAMF7, KLK14, KLK13, SLAMF1, SUMO1P3, CD84, NCSTN, COPA, PLEKHO1, ZNF702P, MTX1, MIR92B, MUC1, THBS3,
LILRA5, ITLN1, HYDIN2, CD244, EFNA4, VANGL2, MIR5187, NR1I3, FCER1G, TOMM40L, APOA2, NDUFS2, ARHGAP30, USF1, NECTIN4, TSTD1, ITLN2, F11R, BMP8A, LILRB2, CTSK, RPS9, OTUD7B, MMP27, SIGLEC9,
ZFP69, IGLON5, ADAM15, DCST1, LOC100505666, TTC39B, ZFP69B, LOC389705, EFNA3, SMAP2, PSIP1, MIR554, CGN, TUFT1, CELF3, SNX27, CDC42SE1, C1orf56, MLLT11, TIPE2, SEMA6C, RGS5, LYSMD1, PBX1, GABPB2,
ANXA9, BNIPL, MINDY1, PRUNE1, BIRC2, TTYH1, CERS2, SETDB1, TPM3P9, ZNF761, ASH1L, ANP32E, CA14, C1orf54, APH1A, SIGLEC8, KRTCAP2, TRIM46, PPIEL, SNORA55, PABPC4, VPS45, BIRC3, ZNF816-ZNF321P, PMVK,
PYGO2, PBXIP1, SHC1, PRPF3, CKS1B, LENEP, MIR4258, FLAD1, PCP4L1, CER1, CTSS, ZNF813, ENSA, GOLPH3L, CD48, MIR4752, CLDND2, C19orf84, VSIG10L, ETFB, NKG7, LIM2, SIGLEC10, LOC100129083, CIART,
EFNA1, TNFAIP8L2-SCNM1, DPM3, SLC50A1, SCNM1, NFIB, VPS72, TMEM123, TMOD4, H2BC21, H2AC21, H2AC20, MYO18A, ZBTB7B, SNAPC3, DCST2, ECM1, FALEC, NBPF9, PPY2P, HORMAD1, VSIG10

Low copy number (401):
ANKRD26, SDR9C7, CDC14B, ALG1L2, NWD1, LOC100130987, RPUSD1, HLA-DPB2, ATG7, HKDC1, NFATC1, CCDC149, CYP4F12, KLK15, FAM86DP, IFNGR1, DYTN, MIR5095, TAFA4, GTF2H1, B4GALNT3, LRRC1, CFHR2, ZBTB41, ASPM,
MIR4735, MIR181B1, MIR181A1, C1orf53, LHX9, GPIHBP1, DGKI, RGS18, F13B, OBI1-AS1, PTPRC, ATP6V1G3, SLC35E2A, CDK11A, CDK11B, ZNF281, ASCL5, CFH, KLHL12, TMEM183A, RABIF, ADIPOR1, CYB5R1, MGAT4EP, PCAT6,
ADORA1, LAX1, SNORA77, LINC00260, CHI3L1, CHIT1, BTG2-DT, BTG2, PRELP, ZC3H11A, OPTC, ZBED6, FMOD, SNRPE, PTPN7, GPR37L1, ARL8A, DDX59, KDM5B, LINC00628, PLCL1, PDCD11, KCNT2, UBE2T, PTPRVP,
LGR6, CCNQP1, TMEM9, GPR25, INAVA, CACNA1S, KIF21B, PKP1, IGFN1, LAD1, LOC148709, MYOG, ATP2B4, MDM4, CRB1, CFHR5, LINC00303, SOX13, ETNK2, KISS1, REN, GOLT1A, RGS21, PHLDA3, KIF14,
CAMSAP2, PIK3C2B, FHOD3, TMEM81, RBBP5, TMCC2, MIR5191, RPS10P7, LINC00862, TNNT2, TNNI1, SLC45A3, NUCKS1, LEMD1-AS1, SLC60A1, ELK4, CDK18, LOC284578, NUAK2, LOC284581, RAB29, SLC41A1, RGS13, RGS1, DSTYK,
NEK7, CNTN2, PPP1R12B, SHISA4, RNPEP, MIR135B, MYBPH, ELF3, NR5A2, RDH14, LRRN2, KLHDC8A, SLC26A9, PM20D1, RGS2, DENND1B, PPFIA4, TIMM17A, MIR1231, IPO9, ABCA13, LEMD1, NT5C1B, NT5C1B-RDH14, RUMY1,
GLRX2, MIR1278, TRIB2, RO60, AVPR1B, LMOD1, MIR181A1HG, NAV1, IL24, FCAMR, FCMR, PIGR, SRGAP2, UCHL5, YOD1, PFKFB2, DYRK3, RASSF5, C4BPA, C4BPB, CD55, IL10, IKBKE, NR1I2, CFAP91,
COX17, B4GALT4, UPK1B, PPP1R15B, C1orf116, IL20, RHEX, PSD2, POPDC2, PLA1A, MIR205HG, MIR205, FBXO28, DEGS1, NFASC, LOC440704, TRAF3IP3, C1orf74, HSD11B1, G0S2, IRF6, MAPKAPK2, CR2, IL19, CD80,
POGLUT1, TMEM39A, TIMMDC1, ADPRH, CSRP1, SYT2, CNIH4, WDR26, MIR4742, CAPN8, LBR, CCDC185, FAM177B, AIDA, BROX, MIA3, TAF1A, HHIPL2, LINC02817, LOC100631378, MIR320B2, CD34, MIR4260, LINC00467, SERTAD4-AS1,
SNORA36B, MIR664A, SERTAD4, MIR215, IARS2, MIR194-1, BATF3, LYPLAL1, HPS5, DUSP10, NEK2, NENF, HLX, STUM, ACBD3, MIXL1, LIN9, LEFTY1, PYCR2, SDE2, LEFTY2, PACC1, SNORA16B, PPP2R5A, NVL,
UTP25, LOC148696, MIR29C, MIR29B2, RNF187, ABCB10, DUSP5P1, ACTA1, NUP133, MIR3122, DTL, RD3, TRAF5, BPNT1, SLC30A10, GARIN4, ATF3, LINC00210, TGFB2-AS1, TP53BP2, RRP15, TNFRSF19, SLC30A1, CAPN2, SRP9,
LOC100130093, ZNF847P, JMJD4, MIR5008, WNT9A, SNAP47, ITPKB, GJC2, PRSS38, IBA57, GUK1, PSEN2, MIR3620, WNT3A, MRPL55, ARF1, C1orf35, H3-3A, RCOR3, CAMK1G, TAF5L, TRIM17, SPHAR, RAB4A, H3-4,
MIR4666A, H2AC25, H2BC26, CCSAP, FLVCR1-DT, EPRS1, NSL1, TATDN3, ARHGAP31, GLT1D1, LYPLAL1-AS1, URB2, INTS7, MTARC1, VASH2, ANGEL2, FLVCR1, RPS6KC1, PLXNA2, SFMBT1, KCTD3, PROX1, LINC00538, TGFB2, CNIH3,
TMEM132C, LPGAT1, PARP1, SNRPD2P2, EXOC8, GNPAT, LOC149373, SPRTN, LINC01347, ZBED2, RBM34, COQ8A, CD46, SMARCA2, NECTIN3-AS1, LINC01132, SLC35A5, CCDC80, PGBD5, PLEKHA6, SYT14, CD200R1L, NALF1, CACNA2D3, TAGLN3,
C3orf52, MIR567, SLC9C1, GCSAM, TMPRSS7, ENAH, CD200R1, DISC2, C1orf115, AURKAP1, FSAF1, TRIM67, MIR4753, LINC01354, TRIM11, CTSE, LINC01205, LINC00488, C3orf85, DPPA4, DPPA2, CAPN9, C1orf198, NECTIN3, IRF2BP2,
MARK1, MIR1537, ANKRD11, RNU5F-1, TSNAX, LINC00582, COA6, ERO1B, PLCXD2, ABHD10, NID1, DNAH14, HNRNPU, GTPBP8, RMP64, LINC01139, TTC13, ARV1, FAM89A, MIR1182, TLR5, AGT, B3GALNT2, MIR4671, CD96,
CR1L
